Organism: Rattus norvegicus
Source: miEAA, GO Annotations indirect mature

microRNAs (1):
- rno-miR-378a-3p

microRNA set: negative regulation of substrate adhesion-dependent cell spreading (GO:1900025)
